Term: retinal cancer
Species: Homo sapiens
Database: DISEASES (Jensen lab), knowledge channel; confidence from 1 to 5
Identifier: DOID:4645
Synonyms: cancer of the retina; malignant neoplasm of retina; malignant retinal neoplasm; malignant tumor of retina; retinal cancers
Parent terms: is a ocular cancer; is a Retinal Neoplasms
Child terms with annotated genes: retinal cell cancer (3)

Genes annotated directly (3):
- AADAC (arylacetamide deacetylase): confidence 5, MedlinePlus
- MYCN (MYCN proto-oncogene, bHLH transcription factor): confidence 5, MedlinePlus
- RB1 (RB transcriptional corepressor 1): confidence 5, MedlinePlus
